Organism: Homo sapiens
Source: Orphanet rare diseases and associated genes

Associated genes (1):
- CSF1R (colony stimulating factor 1 receptor): disease-causing germline mutation(s), PMID:30982608 PMID:30982609

Disease: Early-onset calcifying leukoencephalopathy-skeletal dysplasia
A rare genetic neurological disorder characterized by pediatric onset of calcifying leukoencephalopathy and skeletal dysplasia. Reported structural brain abnormalities include agenesis of corpus callosum, ventriculomegaly, congenital hydrocephalus, pontocerebellar hypoplasia, periventricular calcifications, Dandy-Walker malformation and absence of microglia. Characteristic skeletal features include increased bone mineral density (reported in skull, pelvic bone and vertebrae), platyspondyly, and under-modeling of tubular bones with widened/radiolucent metaphysis and constricted/sclerotic diaphysis.
Identifier: ORPHA:556985
Parent terms: is a Osteopetrosis and related disorders; is a Leukodystrophy; is a Genetic neurodegenerative disease; is a Rare neurodegenerative disease
